Organism: Candida parapsilosis CDC317
Source: Gene Ontology annotations
Aspect: molecular function
Evidence codes: ISM sequence model

Genes annotated directly (4):
- tP(UGG)1: enables, ISM PMID:9023104
- tP(UGG)2: enables, ISM PMID:9023104
- tP(UGG)3: enables, ISM PMID:9023104
- tP(UGG)4mt: enables, ISM PMID:9023104

GO term: CCA codon-amino acid adaptor activity
A triplet codon-amino acid adaptor activity that recognizes a CCA codon.
Identifier: GO:0033423
Parent terms: is a triplet codon-amino acid adaptor activity
